Organism: Homo sapiens
Source: Orphanet rare diseases and associated genes

Associated genes (1):
- ARHGEF9 (Cdc42 guanine nucleotide exchange factor 9): disease-causing germline mutation(s) (loss of function), PMID:20301437

Disease: Hyperekplexia-epilepsy syndrome
A rare, X-linked, syndromic intellectual disability disease characterized by neonatal hypertonia which evolves to hypotonia and an exaggerated startle response (to sudden visual, auditory or tactile stimuli), followed by the development of early-onset, frequently refractory, tonic or myoclonic seizures. Progressive epileptic encephalopathy, intellectual disability, and psychomotor development arrest, with subsequent decline, may be additionally associated.
Identifier: ORPHA:163985
Parent terms: is a X-linked intellectual disability-epilepsy syndrome; is a Rare genetic movement disorder; is a Hyperekplexia
